Organism: Sus scrofa
Source: Gene Ontology annotations
Aspect: biological process
Evidence codes: IEA electronic annotation

Genes annotated directly (1):
- KCNE1 (potassium voltage-gated channel subfamily E regulatory subunit 1): involved in, IEA

Further genes annotated to more specific terms (27):
PFN4 FAM209B ACRBP SPACA1 IZUMO3 CHN2 PTPRN ACTL9 ABCA1 GARIN1A SLC35D3 PLN UNC13D ZPBP DTNBP1 HID1 SPINK2 CCDC136 SOX30 CYLC1 SPPL2C CFAP65 SRGN AGFG1 BAIAP3
SNX19 A0A8W4FQS3

GO term: secretory granule organization
A process that is carried out at the cellular level which results in the assembly, arrangement of constituent parts, or disassembly of a secretory granule. A secretory granule is a small subcellular vesicle, surrounded by a membrane, that is formed from the Golgi apparatus and contains a highly concentrated protein destined for secretion.
Identifier: GO:0033363
Synonyms: secretory granule organisation
Parent terms: is a vesicle organization; part of endomembrane system organization
Child terms with annotated genes: acrosome assembly (18); mast cell secretory granule organization (1); T cell secretory granule organization (1); platelet dense granule organization (4); secretory granule maturation (4)
